PMC6039466-41598 2018 28739 MOESM1 ESM.docx-3-RXRA RXRA
Homo sapiens, Enrichr library Rummagene transcription factors

Study: PMC6039466
Set type: gene sets mined from supplementary tables of open-access papers
Resource: https://rummagene.com/

Genes (39):
- TPD52L1 (TPD52 like 1)
- SSX7 (SSX family member 7)
- SHBG (sex hormone binding globulin)
- SSX4B (SSX family member 4B)
- SSX4 (SSX family member 4)
- IL24 (interleukin 24)
- SULT1A2 (sulfotransferase family 1A member 2)
- TMSB4X (thymosin beta 4 X-linked)
- SULT2A1 (sulfotransferase family 2A member 1)
- CYP3A43 (cytochrome P450 family 3 subfamily A member 43)
- SSX8P (SSX family member 8, pseudogene)
- SSX5 (SSX family member 5)
- SULT1A4 (sulfotransferase family 1A member 4)
- AHCYL2 (adenosylhomocysteinase like 2)
- SELENOP (selenoprotein P)
- TXNDC5 (thioredoxin domain containing 5)
- MBTPS1 (membrane bound transcription factor peptidase, site 1)
- SSX9P (SSX family member 9, pseudogene)
- SSX2B (SSX family member 2B)
- TCN2 (transcobalamin 2)
- SSX3 (SSX family member 3)
- SSX2 (SSX family member 2)
- SULT1A1 (sulfotransferase family 1A member 1)
- ZFAND5 (zinc finger AN1-type containing 5)
- SSX6P (SSX family member 6, pseudogene)
- ZMYM3 (zinc finger MYM-type containing 3)
- WNT4 (Wnt family member 4)
- HSD3B2 (hydroxy-delta-5-steroid dehydrogenase, 3 beta- and steroid delta-isomerase 2)
- TST (thiosulfate sulfurtransferase)
- TRAF1 (TNF receptor associated factor 1)
- SSX1 (SSX family member 1)
- SERPINF1 (serpin family F member 1)
- TLR6 (toll like receptor 6)
- GNG5B (G protein subunit gamma 5B)
- CYP3A5 (cytochrome P450 family 3 subfamily A member 5)
- SULT1A3 (sulfotransferase family 1A member 3)
- HSD3B1 (hydroxy-delta-5-steroid dehydrogenase, 3 beta- and steroid delta-isomerase 1)
- GNG5 (G protein subunit gamma 5)
- TPP1 (tripeptidyl peptidase 1)
